Signature: Testicular_Looijenga06_102genes
Species: Homo sapiens
Database: GeneSigDB
Description: Table 1. Overview of the top 50 discriminatory genes between seminoma/dysgerminoma and spermatocytic seminoma
Tissue: Testicular
Study organism: Human
Platform: affy_U133Plus2
Source paper: PMID 16397242, Table11

Genes (93):
AC015818.3 ACTL8 ADAMDEC1 ADTRP APOC1 ASB9 ASXL3 BAHCC1 BICD1 CASP8 CD52 CDH3 CDO1 CHD5 CHI3L1 CLGN CTCFL CTH CXCL10 CXCL9 DAZ4 DHRS2 DLK1 DMRT3 DPEP3
EFEMP1 ERVH48-1 ESRP1 ESX1 ETV1 EYA2 EYA4 FTCD GABBR1 GAGE1 GBP1 GIP GPC4 GPHA2 GPRC5A GPX2 HOXB6 HOXB8 IDO1 IFIH1 IFITM1 IGHM IL6R JCHAIN LIN28A
LINC00479 MAGEA2 MAGEA3 MEG3 MSX1 MX1 NANOG NDNF NLRP7 OR4N4 PAGE1 PASD1 PAX6 PDPN PELI2 PLBD1 PLXNA2 POU5F1B PROM1 RAB15 RBMY1HP RBP4 RHOXF1 RHOXF2 RP11-357H14.7
RP11-394A14.2 RSPH10B2 SAGE1 SERPINA1 SFRP2 SLAMF7 SOX17 SSX2B SSX3 SSX4B SUSD2 TAF7L TENT5B TEX15 TKTL1 TRIM2 VCX3B ZFP42
